GO term: clathrin coat of trans-Golgi network vesicle
Species: Candida parapsilosis CDC317
Database: Gene Ontology annotations
Description: A clathrin coat found on a vesicle of the trans-Golgi network.
Identifier: GO:0030130
Synonyms: clathrin coat of TGN vesicle
Parent terms: is a clathrin vesicle coat; part of Golgi apparatus; part of trans-Golgi network transport vesicle membrane
Aspect: cellular component
Evidence codes: IEA electronic annotation

Genes annotated directly (3):
- CPAR2_400430 (clathrin light chain): part of, IEA
- CPAR2_400550 (clathrin light chain): part of, IEA
- CHC1 (clathrin heavy chain): part of, IEA
